# PMC6547541-13059 2019 1713 MOESM2 ESM.xlsx-PageRank DN-Unnamed 86

Organism: Homo sapiens
Source: Enrichr library Rummagene signatures
Set type: gene sets mined from supplementary tables of open-access papers
Resource: https://rummagene.com/

Labelled down (30):
- MET (MET proto-oncogene, receptor tyrosine kinase)
- NFXL1 (nuclear transcription factor, X-box binding like 1)
- U2AF2 (U2 small nuclear RNA auxiliary factor 2)
- ZBTB16 (zinc finger and BTB domain containing 16)
- TICAM1 (TIR domain containing adaptor molecule 1)
- STRAP (serine/threonine kinase receptor associated protein)
- RNF41 (ring finger protein 41)
- ZNF219 (zinc finger protein 219)
- ZBTB7A (zinc finger and BTB domain containing 7A)
- TIPARP (TCDD inducible poly(ADP-ribose) polymerase)
- MED1 (mediator complex subunit 1)
- SPRED2 (sprouty related EVH1 domain containing 2)
- TCEA3 (transcription elongation factor A3)
- YAP1 (Yes1 associated transcriptional regulator)
- SMYD3 (SET and MYND domain containing 3)
- TRIM11 (tripartite motif containing 11)
- TNIP2 (TNFAIP3 interacting protein 2)
- ZBED6 (zinc finger BED-type containing 6)
- PRKD2 (protein kinase D2)
- SOX8 (SRY-box transcription factor 8)
- NKX6-1 (NK6 homeobox 1)
- TRIM38 (tripartite motif containing 38)
- TSPAN8 (tetraspanin 8)
- TRIM62 (tripartite motif containing 62)
- TRIM24 (tripartite motif containing 24)
- SUPT5H (SPT5 homolog, DSIF elongation factor subunit)
- MED12 (mediator complex subunit 12)
- TCF7L1 (transcription factor 7 like 1)
- XRCC6 (X-ray repair cross complementing 6)
- RBPJ (recombination signal binding protein for immunoglobulin kappa J region)

Study: PMC6547541
